abnormal motor capabilities/coordination/movement
Mus musculus, Mouse Genome Informatics, Mammalian Phenotype annotations of single-gene genotypes

altered ability to coordinate voluntary movement or repetitive, compulsive movements

Identifier: MP:0002066
Synonyms: neurological/behavioral: motor capabilities/coordination/movement anomalies; neurological/behavioural: motor capabilities/coordination/movement anomalies
Parent terms: is a abnormal behavior
Child terms with annotated genes: abnormal stationary movement (232); no spontaneous movement (125); stereotypic behavior (316); abnormal posture (269); abnormal motor coordination/balance (978); abnormal voluntary movement (2770); abnormal involuntary movement (1650); abnormal physical strength (1040); abnormal prenatal movement (2)
Further genes annotated only to more specific terms: 4202

Genes whose perturbation gives this phenotype (187):
- Atp1a3: Atp1a3<tm1Mika>/Atp1a3<+> PMID:30071271
- Vangl2: Vangl2<Lp>/Vangl2<+> PMID:5955164
- Tmem106b: Tmem106b<em1Damme>/Tmem106b<em1Damme> PMID:32160553
- Brca2: Brca2<tm1Mbn>/Brca2<+> PMID:10942534
- Cntn1: Cntn1<tm1Brns>/Cntn1<tm1Brns> PMID:10595523
- Foxp2: Foxp2<tm1Momo>/Foxp2<tm1Momo> PMID:18287060
- Fgf14: Fgf14<tm1Dor>/Fgf14<tm1Dor> PMID:12123606
- Med25: Med25<tm1b(KOMP)Wtsi>/Med25<+>
- Slc12a5: Slc12a5<tm1Tjj>/Slc12a5<tm1Tjj> PMID:11395011
- Mdga2: Mdga2<Tg(Prnp-PFN1*G118V)838Kiaei>/Mdga2<+> PMID:28040732
- Dnm1: Dnm1<tm1Pdc>/Dnm1<tm1Pdc> PMID:17463283; Dnm1<Ftfl>/Dnm1<tm1Pdc> PMID:20700442
- Slc18a2 (solute carrier family 18 (vesicular monoamine), member 2): Slc18a2<tm2Kmo>/Slc18a2<tm2Kmo> PMID:19553450
- Mc3r: Mc3r<tm1Lvp>/Mc3r<tm1Lvp> PMID:10973258
- Ntf3: Ntf3<tm1Par>/Ntf3<tm1Par> PMID:7991545
- cod: cod/cod
- Tbx1: Tbx1<tm1Bem>/Tbx1<+> PMID:21908517
- Reln: Reln<rl-8J>/Reln<rl-8J>
- Npc1: Npc1<m1N>/Npc1<m1N> PMID:9950794; Npc1<tm1.2Apl>/Npc1<tm1.2Apl> PMID:20007718
- Cplx2 (complexin 2): Cplx2<tm1Bros>/Cplx2<tm1Bros> PMID:12915444
- Cfap276: Cfap276<em2.1Fuxi>/Cfap276<em2.1Fuxi> PMID:32592472
- Plod1 (procollagen-lysine, 2-oxoglutarate 5-dioxygenase 1): Plod1<tm1Soin>/Plod1<tm1Soin> PMID:17197443
- Psap: Psap<tm2.1Juma>/Psap<tm2.1Juma> PMID:20175216; Psap<tm1Suz>/Psap<tm2.1Juma> PMID:20175216
- Fxr2: Fxr2<tm1Cgr>/Fxr2<tm1Cgr> PMID:11875043
- Clcn3: Clcn3<tm1Tjj>/Clcn3<tm1Tjj> PMID:11182090
- Kcnj6: Kcnj6<wv>/Kcnj6<wv>
- Tardbp: Tardbp<tm1(TARDBP*G348C/Venus)Okn>/Tardbp<+> PMID:26672899; Tardbp<tm2(TARDBP*A382T/Venus)Okn>/Tardbp<+> PMID:26672899; Tardbp<tm3.1Ckjs>/Tardbp<+> PMID:31964415
- Serpini1: Serpini1<tm1Dpw>/Serpini1<tm1Dpw> PMID:12837630
- Kmt2d: Kmt2d<bapa>/Kmt2d<bapa> PMID:30891914
- Pnpla1: Pnpla1<tm1a(KOMP)Wtsi>/Pnpla1<tm1a(KOMP)Wtsi> PMID:28369476
- Gemin4: Gemin4<em1(IMPC)Ics>/Gemin4<+>
- Cpe: Cpe<tm1Yplo>/Cpe<tm1Yplo> PMID:15358678
- Tim: Tim<T(4;17)3Lws>/Tim<+> PMID:2320026
- Snap25: Snap25<Bdr>/Snap25<+> PMID:10932191
- Pmp22: Pmp22<tm1Lnot>/Pmp22<+> PMID:16436605
- Thoc2: Thoc2<em1Gecz>/Y PMID:38331934
- Sod2: Sod2<tm1Leb>/Sod2<tm1Leb> PMID:8790408
- Shank2: Shank2<tm1.1Tmb>/Shank2<tm1.1Tmb> PMID:22699619
- Hnrnpu: Hnrnpu<em1Frk>/Hnrnpu<+> PMID:37782669
- Chd7: Chd7<Looper>/Chd7<+> PMID:24840056
- 2310039L15Rik: 2310039L15Rik<Tg(Prnp-SNCA*A53T)23Mkle>/2310039L15Rik<+> PMID:12084935
- Spart (spartin): Spart<tm1.1Xen>/Spart<tm1.1Xen> PMID:22619377
- Gch1: Gch1<em1Ypt>/Gch1<em1Ypt> PMID:30742839
- Rnd3 (Rho family GTPase 3): Rnd3<Gt(OST364657)Lex>/Rnd3<Gt(OST364657)Lex> PMID:21552537
- tmgc56: tmgc56/tmgc56
- Bdnf: Bdnf<tm1Lfr>/Bdnf<tm1Lfr> PMID:8137432
- Ankfy1: Ankfy1<Gt(RRE069)Byg>/Ankfy1<+> PMID:28588446
- Ndrg1: Ndrg1<em1Lxli>/Ndrg1<em1Lxli> PMID:35708320
- Egr2: Egr2<tm1Pch>/Egr2<tm1Pch> PMID:7903221
- Fig4: Fig4<plt1>/Fig4<plt1> PMID:22581779
- Fbxl4 (F-box and leucine-rich repeat protein 4): Fbxl4<tm1.2Lrsn>/Fbxl4<tm1.2Lrsn> PMID:32525278
- Kcnma1: Kcnma1<tm1Ruth>/Kcnma1<tm1Ruth> PMID:15194823
- Park7: Park7<tm1Dsp>/Park7<tm1Dsp> PMID:23019375
- nv: nv/nv PMID:5509942
- Chd6: Chd6<tm1.2Fier>/Chd6<tm1.2Fier> PMID:20111866
- Nr4a2: Nr4a2<tm1Tpe>/Nr4a2<tm1Tpe> PMID:9092472
- Cacnb4: Cacnb4<lh>/Cacnb4<lh> PMID:12223573
- Sobp: Sobp<jc>/Sobp<jc>
- Xic: cg/cg
- Olfm2: Olfm2<tm1.1Sit>/Olfm2<tm1.1Sit> PMID:25218043
- Ube3a: Ube3a<tm1Jwf>/Ube3a<+> PMID:15921919
- Epg5: Epg5<tm1Ygz>/Epg5<tm1Ygz> PMID:23479740
- Immt: Immt<Gt(AW0256)Wtsi>/Immt<+> PMID:36974636
- Pla2g6: Pla2g6<m1Sein>/Pla2g6<m1Sein> PMID:19893029
- Cep55: Cep55<tm1a(EUCOMM)Hmgu>/Cep55<tm1a(EUCOMM)Hmgu> PMID:32269212
- Limk1: Limk1<tm1Zpj>/Limk1<tm1Zpj> PMID:12123613
- nd: nd/nd
- Nab2: Nab2<tm1b(EUCOMM)Hmgu>/Nab2<tm1b(EUCOMM)Hmgu>
- Scn8a: Scn8a<9J>/Scn8a<9J> PMID:26807988
- Lama2: Lama2<dy>/Lama2<dy> PMID:12126936
- Hax1: Hax1<tm1Jni>/Hax1<tm1Jni> PMID:18288109
- Gnas: Gnas<tm1Lsw>/Gnas<+> PMID:9671744
- ml: ml/ml
- Vegfa (vascular endothelial growth factor A): Vegfa<tm2Pec>/Vegfa<tm2Pec> PMID:11381259
- Kcnj10: Kcnj10<tm1Lst>/Kcnj10<tm1Lst> PMID:11466414
- sy: sy/sy
- cri: cri/cri PMID:5031475
- Oca2: Oca2<p-bs>/Oca2<p-bs>
- Syngap1 (synaptic Ras GTPase activating protein 1 homolog (rat)): Syngap1<tm1.1Mabk>/Syngap1<tm1.1Mabk> PMID:15470153
- Src: Src<inl>/Src<inl> PMID:26464974
- Hip1: Hip1<tm1Hay>/Hip1<tm1Hay> PMID:12839988
- Shank3: Shank3<tm1Yhj>/Shank3<tm1Yhj> PMID:21558424
- Cln8: Cln8<mnd>/Cln8<mnd> PMID:3783318
- Serpine2: Serpine2<tm1Dmn>/Serpine2<tm1Dmn> PMID:15509762
- thd: thd/thd
- Otx2: Otx2<tm2Asim>/Otx2<tm2Asim> PMID:11532921
- Nos2: Nos2<tm1Mrl>/Nos2<tm1Mrl> PMID:9364062
- Arhgap10: Arhgap10<m1Anu>/Arhgap10<m1Anu>
- Grm2: Grm2<tm1Nak>/Grm2<tm1Nak> PMID:15753323
- fa (falter): fa/fa
- Vamp2: Vamp2<rlss>/Vamp2<rlss> PMID:27534441
- Kcnj11: Kcnj11<tm1Sse>/Kcnj11<tm1Sse> PMID:16530794
- Myo5a: Myo5a<d-n>/Myo5a<d-n> PMID:9560409; Myo5a<d-n2J>/Myo5a<d-n2J> PMID:9560409; Myo5a<d-l20J>/Myo5a<d-l20J> PMID:3141922
- Slc17a6: Slc17a6<tm1Lex>/Slc17a6<tm1Lex> PMID:17108179
- Setx: Setx<tm1.1Als>/Setx<+> PMID:29725819
- Lamb1: Lamb1<Lt>/Lamb1<+> PMID:26705335
- Gria2: Gria2<tm2.1Rsp>/Gria2<+> PMID:10195181
- Flnb: Flnb<Gt(BGB085)Byg>/Flnb<Gt(BGB085)Byg> PMID:17360453
- Atp7a: Atp7a<Mo-Tohm>/Atp7a<+> PMID:16338116
- Srgap3: Srgap3<tm1.1Zi>/Srgap3<tm1.1Zi> PMID:22820399
- Rasd2 (RASD family, member 2): Rasd2<tm1Rdl>/Rasd2<tm1Rdl> PMID:15199135
- Cacna1e: Cacna1e<tm1Ttan>/Cacna1e<tm1Ttan> PMID:10801976
- Pcdha9 (protocadherin alpha 9): Pcdha9<em1Zhxu>/Pcdha9<em1Zhxu> PMID:38467605; Pcdha9<em2Zhxu>/Pcdha9<em2Zhxu> PMID:38467605
- Fbn2: Fbn2<mz>/Fbn2<mz> PMID:20161761
- Nkx6-1: Nkx6-1<tm1Jlr>/Nkx6-1<tm1Jlr> PMID:10970877
- Usp14: Usp14<ax-J>/Usp14<ax-J> PMID:24358326
- L1cam: L1cam<tm1Mtei>/Y PMID:9354804; L1cam<tm1Sor>/Y PMID:9427628
- Igf2r: Igf2r<tm1Stw>/Igf2r<+> PMID:8001817
- Rorb: Rorb<tm1Mba>/Rorb<tm1Mba> PMID:9670004
- Kif14: Kif14<lag>/Kif14<lag> PMID:23308235
- Grin3b: Grin3b<tm1Yaha>/Grin3b<tm1Yaha> PMID:17880385
- Scyl1: Scyl1<tm1.1Spel>/Scyl1<tm1.1Spel> PMID:23175812
- Mplkip: Mplkip<em2Nimo>/Mplkip<em2Nimo> PMID:37369199
- Ndufs4: Ndufs4<fky>/Ndufs4<fky> PMID:22535952
- Tpp1: Tpp1<tm1Dgen>/Tpp1<tm1Dgen>
- Cacna2d2: Cacna2d2<du-td>/Cacna2d2<du-td>
- tb: tb/tb
- Cacna1c: Cacna1c<tm1Jst>/Cacna1c<tm1Jst> PMID:15146240
- Myo15a (myosin XVA): Myo15a<sh2-3J>/Myo15a<sh2-3J>
- Gigyf2 (GRB10 interacting GYF protein 2): Gigyf2<Gt(XH076)Byg>/Gigyf2<+> PMID:19744960
- Grid2: Grid2<ho-cpr>/Grid2<ho-cpr>
- Enpp1: Enpp1<tm1Gdg>/Enpp1<tm1Gdg>
- Tubb4a: Tubb4a<Jit>/Tubb4a<tm1(KOMP)Wtsi> PMID:35171680
- App: App<tm1Cwe>/App<tm1Cwe> PMID:17634375
- Mecp2: Mecp2<tm1Hzo>/Y PMID:12160743; Mecp2<tm1Pplt>/Y PMID:16467389; Mecp2<tm4.1Bird>/Y PMID:26647311; 3 more
- Kcnq1: Kcnq1<m1Anu>/? PMID:22219655
- Ugt1a2: Ugt1<tm1.1Afmu>/Ugt1<tm1.1Afmu> PMID:22094718
- Kcne1: Kcne1<tm1b(EUCOMM)Hmgu>/Kcne1<tm1b(EUCOMM)Hmgu>
- Slc2a1: Slc2a1<tm1Dcdv>/Slc2a1<+> PMID:16497725
- Hprt1: Hprt1<tm1Detl>/Hprt1<tm1Detl> PMID:9413985; Hprt1<tm1Detl>/Y PMID:9413985; Hprt1<tm2Detl>/Hprt1<tm2Detl> PMID:12812988; 5 more
- Fam20c: Fam20c<tm1Lex>/Fam20c<tm1Lex> PMID:22732358
- Gnao1: Gnao1<em1Rneu>/Gnao1<+> PMID:30682176
- Selenop: Selenop<tm1Rfb>/Selenop<tm1Rfb> PMID:22487427
- Dnase1l2: Dnase1l2<tm1.1(KOMP)Wtsi>/Dnase1l2<tm1.1(KOMP)Wtsi>
- Cdh23: Cdh23<v-df>/Cdh23<v-df>
- Slc33a1: Slc33a1<tm1.1Lpu>/Slc33a1<+> PMID:24828632
- Dmd: Dmd<mdx>/Y PMID:6583703
- Gabrb3: Gabrb3<tm1Geh>/Gabrb3<tm1Geh> PMID:9108119
- Pv: Pv/Pv<+>
- Otop1: Otop1<mlh>/Otop1<mlh> PMID:12651873
- Agrn: Agrn<nmf380>/Agrn<nmf380> PMID:21890498
- Cdo1: Cdo1<tm1.1Mhst>/Cdo1<tm1.1Mhst> PMID:21693692
- Nrep: Nrep<tm1Wcw>/Nrep<tm1Wcw> PMID:18616608
- Dhtkd1: Dhtkd1<tm1Zgwg>/Dhtkd1<tm1Zgwg> PMID:29661920
- Nhlrc1: Nhlrc1<tm1.2Geno>/Nhlrc1<tm1.2Geno> PMID:22186026
- Trim72: Trim72<tm1Hta>/Trim72<tm1Hta> PMID:19043407
- Dst: Dst<dt-35J>/Dst<dt-35J>
- Wwox (WW domain-containing oxidoreductase): Wwox<em1Mald>/Wwox<em1Mald> PMID:36828035
- Htt: Htt<tm1Mfc>/Htt<tm1Mfc> PMID:12926013; Htt<tm2Detl>/Htt<tm2Detl> PMID:11152661; Htt<tm2Detl>/Htt<+> PMID:11152661; 3 more
- Barx2 (BarH-like homeobox 2): Barx2<tm1Rsd>/Barx2<tm1Rsd> PMID:22076929
- Atl1 (atlastin GTPase 1): Atl1<tm1.2Cbla>/Atl1<tm1.2Cbla> PMID:35348668
- Aifm1: Aifm1<Hq>/Aifm1<Hq>; Aifm1<Hq>/Y
- Rora: Rora<sg>/Rora<sg> PMID:13912552
- Pex2: Pex2<tm1Plf>/Pex2<tm1Plf> PMID:12746876; Pex2<tm1Plf>/Pex2<tm1Plf> PMID:9382874
- Hnrnph2 (heterogeneous nuclear ribonucleoprotein H2): Hnrnph2<em2Jpat>/Y PMID:37463454
- Notch3: Notch3<tm1.1Dwr>/Notch3<tm1.1Dwr> PMID:21940951; Notch3<tm1.1Dwr>/Notch3<+> PMID:21940951
- Mbd5: Mbd5<Gt(Ayu21-B205)Imeg>/Mbd5<+> PMID:25001218
- Hexb: Hexb<tm1Rlp>/Hexb<tm1Rlp> PMID:7550345
- Glra1: Glra1<m1Cpai>/Glra1<m1Cpai> PMID:28724750; Glra1<m1Cpai>/Glra1<spd> PMID:28724750
- Clta: Clta<tm1.2Fmb>/Clta<tm1.2Fmb> PMID:32907943
- Pou4f3: Pou4f3<tm1.1(HBEGF)Jsto>/Pou4f3<+> PMID:23100430
- Hipk2: Hipk2<tm1Afus>/Hipk2<tm1Afus> PMID:19364276
- smas: smas/smas
- Glrb: Glrb<spa-Alb>/Glrb<spa-Alb>
- Ctsf: Ctsf<tm1Hap>/Ctsf<tm1Hap> PMID:16508006
- Acvr1 (activin A receptor, type 1): Acvr1<tm1Emsh>/Acvr1<+> PMID:22508565
- Grin1: Grin1<tm1Bhk>/Grin1<tm1Bhk> PMID:10481908; Grin1<tm2.1Phs>/Grin1<+> PMID:10729336
- Mtm1: Mtm1<tm1.1Jman>/Y PMID:12391329
- jpl: jpl/jpl
- Cacna1a: Cacna1a<tm1Fcr>/Cacna1a<tm1Fcr> PMID:11344116; Cacna1a<tg-4J>/Cacna1a<tg-4J> PMID:18597946; Cacna1a<tm1Nobs>/Cacna1a<tm1Nobs> PMID:19854154; 2 more
- Eps8: Eps8<tm1Ppdf>/Eps8<tm1Ppdf> PMID:17018287
- En2: En2<tm1Alj>/En2<tm1Alj> PMID:16935268
- Prrt2 (proline-rich transmembrane protein 2): Prrt2<tm1a(KOMP)Wtsi>/Prrt2<tm1a(KOMP)Wtsi> PMID:28007585
- Hspa4: Hspa4<tm1.1Miv>/Hspa4<tm1.1Miv> PMID:20679486
- Arx: Arx<tm5Kki>/Y PMID:28602636; Arx<tm4Kki>/Y PMID:28602636
- Ltn1: Ltn1<Gt(RRR322)Byg>/Ltn1<lister> PMID:19196968
- Washc4: Washc4<em1Ssod>/Washc4<em1Ssod> PMID:33749590
- Musk: Musk<tm1.2Ics>/Musk<tm1.2Ics> PMID:25810523
- Tmc1: Tmc1<dn>/Tmc1<dn>
- Rad23b: Rad23b<tm1Gvh>/Rad23b<tm1Gvh> PMID:11809813
- Dbnl: Dbnl<tm1Jwnd>/Dbnl<tm1Jwnd> PMID:16601697
- Kcnip3: Kcnip3<tm1Pngr>/Kcnip3<tm1Pngr> PMID:11792319
- Ostes: Ostes/Ostes PMID:17574766
- Atad2b: Atad2b<tm1b(EUCOMM)Hmgu>/Atad2b<tm1b(EUCOMM)Hmgu>
- Tmem151a (transmembrane protein 151A): Tmem151a<em#Zyw>/Tmem151a<em#Zyw> PMID:34518509
- Ap3d1: Ap3d1<mh>/Ap3d1<mh> PMID:4448900
- Syt2 (synaptotagmin II): Syt2<tm1Sud>/Syt2<tm1Sud> PMID:17192432
- Nhlh2: Nhlh2<tm1Irk>/Nhlh2<+> PMID:12419415
